# GO0031463 cul3 ring ubiquitin ligase complex

Organism: Mus musculus
Source: miEAA, miRWalk GO mature

microRNAs (8):
- mmu-miR-7b-5p
- mmu-miR-17-5p
- mmu-miR-340-5p
- mmu-miR-15a-5p
- mmu-miR-9-5p
- mmu-miR-223-3p
- mmu-miR-181a-5p
- mmu-miR-190a-5p
